Transcription factor: ZNF711 (ZFX family zinc finger ZNF711)
Species: Homo sapiens
Database: ChEA3 tissue library, lymphatic
Content: genes co-expressed with the factor in samples of this tissue

Co-expressed genes (300):
MYO3A, CDK5RAP2, NRK, GPC2, ATP8A2, TMPO, FRMD1, CHRNA6, ADGRB2, SYCP2L, INSM1, VWA2, THSD7B, REPS1, RCOR2, DLX4, IGFBPL1, COL22A1, NOXO1, CCDC187, ZNF263, ELAVL4, AC104057.1, DACH1, ARHGEF7,
C12orf56, CYP3A4, MROH8, KLHDC8A, ATRNL1, MYEF2, APOBEC2, KCNA6, FGF8, TP53AIP1, FMR1, VASH2, USH1G, CAMSAP1, NASP, SEZ6L, ADAM11, ISL1, PPP2R2C, PCDHB9, ESRRG, KMT5B, RP11-20I20.1, RPH3A, KIRREL2,
RP11-404F10.6, MS4A5, MSH4, SSXP10, CNPY1, CELF3, ASB11, CSMD2, TMEM25, HEPACAM2, SPATA46, RBFOX1, SNRPD2P1, CBLL2, GRIN3A, CDK5R2, CNTNAP5, EZH2P1, RPL7P25, TFAP2B, MTCO3P43, ZMAT4, RP11-560B16.5, CCER2, UNCX,
KRT36, CTC-575C13.4, PSAPL1, TTL, CICP9, SLITRK1, VTI1BP4, AC009948.7, AC092568.1, TENM4, MTCO1P21, GRXCR1, NEUROD4, USH2A, OR4C13, BARHL1, ATOH1, ZNF859P, AL357140.1, CUL4AP1, DUX4L32, SAGE2P, AKIRIN1P1, RP11-311D14.1, RP11-272P10.3,
RP11-697H10.1, CNKSR2, VN1R69P, YPEL5P3, FAM166AP2, REXO1L6P, RP11-447H19.2, LUZP4, SOD2P1, SOX1, SEMA3E, AL356806.3, RP11-321E2.7, C2orf69P3, RP11-551G24.3, OR4D9, BRAFP1, CEACAMP11, CLK2P1, AK4P6, MTND5P8, AC004022.8, UBE2V1P11, AC136352.2, C18orf63,
RP11-321E2.9, SALL3, DLGAP3, POU1F1, CRIPTOP2, RP11-321E2.8, RPS3AP39, RP3-481A17.1, MTND1P35, CAVIN4, DYNLL1P1, CENPF, KCTD9P3, PCDH8, KCNH1, RP11-568G20.2, YBX1P1, PCSK2, ADAM24P, NRXN1, RAX, RP1-136J15.5, SSX9P, LMOD2, SPMAP2,
OR7C1, SGO1P1, HMGB1P46, MTND3P22, SHISAL2B, RP1-203P18.1, RP11-65E22.2, RP11-713C19.2, PCNPP5, KCNJ18, XPOTP1, SYT8, PAICSP4, KCND2, NKAIN2, TTLL8, RP11-552O4.2, CFAP61, SHC1P1, RP5-837M10.1, ZNF479, OSBPL9P2, AC104131.1, POU4F2, KCNQ2,
NUP155, ACTL6B, IRX2, RAC1P4, PKIB, DPPA4, GAPDHP24, FAM90A17, RPL18AP15, AP000361.2, RP11-666O2.4, SKA2P1, TCP10L3, ZNF536, RP11-25J3.2, RFX3, HNRNPH1P3, PCLO, POLR3DP1, RP1-179P9.3, TEKT2, THAP12P1, KCNMB3P1, RP11-249L21.4, ELOA3BP,
RP11-234A1.1, SPDYE7P, SPTBN4, RP11-656G20.1, SLC8A2, RP4-792G4.3, SLC31A1P1, FAXC, ZIM2, PHB1P5, AC005477.1, KRT18P20, PTTG3P, RP11-301G23.1, ATP2B3, CTC-441N14.4, CSRNP3, BCRP7, RP6-159A1.2, DNAJB3P, SINHCAFP2, SCML2, PCDHB18P, NUFIP1P1, PSG6,
RP11-211A18.2, RP4-614C10.1, NACA2, LRRC10, RP11-160C18.2, YWHAZP4, MSH6, RP13-638C3.6, CEACAMP10, AQP10, MTATP6P26, AVIL, RASD2, FGF17, WDR88, PTPRQ, LRTM2, RP13-492C18.2, CELSR2, AC016734.2, TRIM45, TPI1P1, EIF4BP2, L1TD1, YWHAEP5,
RP11-529F4.1, PANX3, BCO1, MYO15A, ZNF676, CYP2D8P, VANGL2, GRM8, CRHR2, ASIC4, BEST2, SLC47A2, ELAVL3, FEM1A, GRK7, PRDX1P1, FAM135B, SLC13A1, HMGN2P3, MSI1, FDPSP2, UNC79, CD164L2, KCNQ3, TAC3,
RGS8, HMGB1P11, CYCSP48, DPP10, RP1-99E18.2, RP1-4G17.5, CHST9, RPS3AP34, KLHL10, PSMA6P1, CHCHD2P6, CNNM1, TMEM253, LDHAL6FP, AHCYP4, NPM1P35, KCNB2, RPL7P11, LMNB1, AC021106.1, NHLH1, FCN2, PALS2, ALLC, AQP4
